GO term: procollagen-proline 4-dioxygenase complex
Species: Sus scrofa
Database: Gene Ontology annotations
Description: A protein complex that catalyzes the formation of procollagen trans-4-hydroxy-L-proline and succinate from procollagen L-proline and 2-oxoglutarate, requiring Fe2+ and ascorbate. Contains two alpha subunits that contribute to most parts of the catalytic sites, and two beta subunits that are identical to protein-disulfide isomerase.
Identifier: GO:0016222
Parent terms: is a endoplasmic reticulum protein-containing complex; is a oxidoreductase complex
Aspect: cellular component
Evidence codes: IBA biological aspect of ancestor; IEA electronic annotation

Genes annotated directly (4):
- P4HB (prolyl 4-hydroxylase subunit beta): part of, IEA
- P4HA3 (prolyl 4-hydroxylase subunit alpha 3): part of, IBA
- P4HA2 (prolyl 4-hydroxylase subunit alpha 2): part of, IBA; IEA
- P4HA1 (prolyl 4-hydroxylase subunit alpha 1): part of, IBA
